Organism: Mus musculus
Source: miEAA, miRTarBase mature

microRNAs (24):
mmu-miR-10a-5p, mmu-miR-10b-5p, mmu-miR-1192, mmu-miR-1195, mmu-miR-1199-5p, mmu-miR-1955-3p, mmu-miR-290a-5p, mmu-miR-292a-5p, mmu-miR-298-5p, mmu-miR-3089-5p, mmu-miR-339-5p, mmu-miR-431-5p, mmu-miR-495-3p, mmu-miR-5135, mmu-miR-665-3p, mmu-miR-669e-5p, mmu-miR-690, mmu-miR-694, mmu-miR-706, mmu-miR-709, mmu-miR-742-3p, mmu-miR-759, mmu-miR-804, mmu-miR-876-5p

microRNA set: Sgms2
